# peptidyl-lysine N6-myristoyltransferase activity (GO:0018030)

Organism: Homo sapiens
Source: miEAA, GO Annotations indirect mature

microRNAs (10):
- hsa-miR-181a-5p
- hsa-miR-181b-5p
- hsa-miR-181c-5p
- hsa-miR-181d-5p
- hsa-miR-186-5p
- hsa-miR-193b-3p
- hsa-miR-23b-3p
- hsa-miR-30d-5p
- hsa-miR-615-3p
- hsa-miR-744-5p
